Organism: Homo sapiens
Source: miEAA, NPInter mature

microRNAs (54):
hsa-miR-518f-3p, hsa-miR-519c-3p, hsa-miR-340-3p, hsa-miR-1244, hsa-miR-888-3p, hsa-miR-127-3p, hsa-miR-376c-3p, hsa-miR-3136-5p, hsa-miR-3123, hsa-miR-589-3p, hsa-miR-520c-3p, hsa-miR-1323, hsa-miR-3152-3p, hsa-miR-15b-3p, hsa-miR-576-3p, hsa-miR-411-3p, hsa-miR-15a-3p, hsa-miR-1237-3p, hsa-miR-381-3p, hsa-miR-362-3p, hsa-miR-580-3p, hsa-miR-16-1-3p, hsa-miR-28-3p, hsa-miR-122-3p, hsa-miR-518d-3p,
hsa-miR-526a-5p, hsa-miR-424-3p, hsa-miR-497-3p, hsa-miR-548s, hsa-miR-217-5p, hsa-miR-29a-3p, hsa-miR-371a-3p, hsa-miR-329-3p, hsa-miR-1253, hsa-miR-518e-3p, hsa-miR-195-3p, hsa-miR-148b-3p, hsa-miR-449b-3p, hsa-miR-300, hsa-miR-222-3p, hsa-miR-885-3p, hsa-miR-769-3p, hsa-miR-659-3p, hsa-miR-522-3p, hsa-miR-517-5p, hsa-miR-550a-3p, hsa-miR-483-3p, hsa-miR-523-3p, hsa-miR-155-3p, hsa-miR-4327,
hsa-miR-100-3p, hsa-miR-519b-3p, hsa-miR-519a-3p, hsa-miR-548o-3p

microRNA set: GALC
